# ciliary zone

Organism: Danio rerio
Source: FishEnrichr library Phenotype GeneRIF Predicted zscore
Set type: genes predicted for the term from their co-expression with genes already linked to it

Genes (61):
ahi1, aldh1a2, aspm, brca2, casp2, cdc14aa, cdh1, cdk2, cdkl1, cep72, cetn4, cfap298, cfap53, cftr, csnk1da, ctnna1, cxadr, daw1, dmrt1, dnaaf4, dock1, drc4, elavl2, esco2, foxj1a,
gna12a, gsdf, hmmr, ift38, ift56, ift88, irag2, irf7, kif11, kif17, mmp14b, mmp15b, mmp9, mustn1a, ncaph, ncln, notch3, nusap1, oc90, odad3, pgr, piwil1, plxnb2a.1, prdm5, prok2,
racgap1, rfx2, rnf213a, ruvbl2, slc2a10, stk36, sycp1, tmem67, top2a, ttk, ttll3
